Gene list: embedded
Species: Homo sapiens
Database: Harmonizome dataset GeneRIF Biological Term Annotations
Set type: biological term
Association: gene-biological term associations from literature-supported statements describing functions of genes
Measurement: association by literature curation

Genes (51):
- SARS1 (seryl-tRNA synthetase 1)
- MIR33B (microRNA 33b)
- EPHA2 (EPH receptor A2)
- SLC6A3 (solute carrier family 6 member 3)
- VDAC1 (voltage dependent anion channel 1)
- ATF6 (activating transcription factor 6)
- MAPT (microtubule associated protein tau)
- TERT (telomerase reverse transcriptase)
- PKD2 (polycystin 2, transient receptor potential cation channel)
- MIR143 (microRNA 143)
- MSH2 (mutS homolog 2)
- SREBF1 (sterol regulatory element binding transcription factor 1)
- SLC2A3 (solute carrier family 2 member 3)
- MLH3 (mutL homolog 3)
- GADD45A (growth arrest and DNA damage inducible alpha)
- SNCA (synuclein alpha)
- IL7R (interleukin 7 receptor)
- MAPK8 (mitogen-activated protein kinase 8)
- EGFR (epidermal growth factor receptor)
- RAF1 (Raf-1 proto-oncogene, serine/threonine kinase)
- PTPN22 (protein tyrosine phosphatase non-receptor type 22)
- PKD1 (polycystin 1, transient receptor potential channel interacting)
- SLC2A12 (solute carrier family 2 member 12)
- CTTN (cortactin)
- REST (RE1 silencing transcription factor)
- TOP2A (DNA topoisomerase II alpha)
- DGCR8 (DGCR8 microprocessor complex subunit)
- HLA-DPB1 (major histocompatibility complex, class II, DP beta 1)
- SNAI1 (snail family transcriptional repressor 1)
- MIR15A (microRNA 15a)
- IL10 (interleukin 10)
- MSH3 (mutS homolog 3)
- MIR16-1 (microRNA 16-1)
- MIR19A (microRNA 19a)
- DLEU2 (deleted in lymphocytic leukemia 2)
- MIR33A (microRNA 33a)
- EEA1 (early endosome antigen 1)
- GRIA2 (glutamate ionotropic receptor AMPA type subunit 2)
- SREBF2 (sterol regulatory element binding transcription factor 2)
- MSH6 (mutS homolog 6)
- IDO1 (indoleamine 2,3-dioxygenase 1)
- ATP6V0A2 (ATPase H+ transporting V0 subunit a2)
- MMP14 (matrix metallopeptidase 14)
- GH1 (growth hormone 1)
- SP1 (Sp1 transcription factor)
- DAB2 (DAB adaptor protein 2)
- SLC2A4 (solute carrier family 2 member 4)
- SEC13 (SEC13 homolog, nuclear pore and COPII component)
- ADRB2 (adrenoceptor beta 2)
- MLANA (melan-A)
- MIR21 (microRNA 21)
